Relations of Homo sapiens TIMM29 in curated interaction databases, through Pathway Commons

TIMM29 interacts with AARS2 (BioGRID) [PMID 32877691]; ACAD9 (BioGRID) [PMID 32877691]; ACOT2 (BioGRID) [PMID 32877691]; AFG3L2 (BioGRID) [PMID 32877691]; AGK (IntAct/BioGRID) [PMID 28514442, 28712724, 32877691, 33961781]; AIFM1 (BioGRID) [PMID 32877691, 34079125]; ALOX15 (IntAct/BioGRID) [PMID 28514442, 33961781]; ANKS6 (IntAct/BioGRID) [PMID 27173435]; AP1S2 (IntAct/BioGRID) [PMID 26496610]; AP4M1 (IntAct/BioGRID) [PMID 26496610]; AP4S1 (IntAct/BioGRID) [PMID 26496610]; APOE (BioGRID) [PMID 21163940]; APOO (BioGRID) [PMID 32877691]; AQP3 (BioGRID) [PMID 33961781]; ATAD3B (BioGRID) [PMID 32877691]; ATP5PB (BioGRID) [PMID 32877691]; ATP6V1D (BioGRID) [PMID 33961781]; BIRC6 (BioGRID) [PMID 32877691]; CD79B (IntAct/BioGRID) [PMID 28514442]; CDCA3 (BioGRID) [PMID 32877691]; CDK1 (IntAct/BioGRID) [PMID 26496610]; CEP43 (IntAct/BioGRID) [PMID 26496610]; CFTR (IntAct) [PMID 36012204]; CHCHD3 (BioGRID) [PMID 32877691]; CHCHD6 (BioGRID) [PMID 32877691].
TIMM29 interacts with CHRNA9 (IntAct/BioGRID) [PMID 26186194, 28514442, 33961781]; CKMT1A (BioGRID) [PMID 32877691]; CKMT1B (BioGRID) [PMID 32877691]; CLEC16A (BioGRID) [PMID 36538041]; CLPB (BioGRID) [PMID 32877691]; CMKLR1 (BioGRID) [PMID 33961781]; COA7 (BioGRID) [PMID 32877691]; COX15 (BioGRID) [PMID 32877691]; COX4I1 (BioGRID) [PMID 32877691]; COX5A (BioGRID) [PMID 32877691]; CRACR2B (IntAct/BioGRID) [PMID 28514442, 33961781]; DAP3 (BioGRID) [PMID 32877691]; DLAT (BioGRID) [PMID 32877691]; DLST (BioGRID) [PMID 32877691]; DNAJC11 (BioGRID) [PMID 32877691]; EDEM2 (IntAct/BioGRID) [PMID 28514442, 33961781]; EIF3F (IntAct/BioGRID) [PMID 26186194, 28514442, 33961781]; ERGIC3 (IntAct/BioGRID) [PMID 28514442]; FAF2 (IntAct/BioGRID) [PMID 26186194, 28514442]; FAM131B (IntAct/BioGRID) [PMID 28514442]; FAS (IntAct/BioGRID) [PMID 26186194, 28514442, 33961781]; FKBP8 (BioGRID) [PMID 32877691]; GEMIN4 (BioGRID) [PMID 32877691]; HAX1 (BioGRID) [PMID 32877691]; HCCS (BioGRID) [PMID 32877691].
TIMM29 interacts with HSF1 (BioGRID) [PMID 36339263]; IMMP1L (IntAct/BioGRID) [PMID 31617661]; IMMT (BioGRID) [PMID 32877691]; INS (BioGRID) [PMID 32457219]; ITGB8 (IntAct/BioGRID) [PMID 28514442]; KLK11 (IntAct/BioGRID) [PMID 26186194, 28514442, 33961781]; LACTB (BioGRID) [PMID 32877691]; LETM1 (BioGRID) [PMID 32877691]; LMBR1L (BioGRID) [PMID 31073040]; LRPPRC (BioGRID) [PMID 32877691]; LRRK2 (IntAct) [PMID 31046837]; MAGEA8 (BioGRID) [PMID 33961781]; MAVS (BioGRID) [PMID 32877691]; MGRN1 (IntAct/BioGRID) [PMID 28514442, 33961781]; MRPL44 (BioGRID) [PMID 32877691]; MRPS16 (BioGRID) [PMID 32877691]; MRPS18B (BioGRID) [PMID 32877691]; MRPS2 (BioGRID) [PMID 32877691]; MRPS22 (BioGRID) [PMID 32877691]; MRPS23 (BioGRID) [PMID 32877691]; MRPS24 (BioGRID) [PMID 32877691]; MRPS26 (BioGRID) [PMID 32877691]; MRPS27 (BioGRID) [PMID 32877691]; MRPS31 (BioGRID) [PMID 32877691]; MRPS34 (BioGRID) [PMID 32877691].
TIMM29 interacts with MRPS35 (BioGRID) [PMID 32877691]; MRPS5 (BioGRID) [PMID 32877691]; MRPS6 (BioGRID) [PMID 32877691]; MRPS9 (BioGRID) [PMID 32877691]; MTX2 (BioGRID) [PMID 32877691]; MYO1C (IntAct/BioGRID) [PMID 26496610]; NCSTN (IntAct/BioGRID) [PMID 26496610]; NDUFA4 (BioGRID) [PMID 27499296]; NDUFA5 (BioGRID) [PMID 32877691]; NDUFA6 (BioGRID) [PMID 32877691]; NDUFAF4 (BioGRID) [PMID 32877691]; NDUFS1 (BioGRID) [PMID 32877691]; NDUFS2 (BioGRID) [PMID 32877691]; NDUFS3 (BioGRID) [PMID 32877691]; NDUFS8 (BioGRID) [PMID 32877691]; NDUFV1 (BioGRID) [PMID 32877691]; NDUFV3 (BioGRID) [PMID 32877691]; NEK7 (BioGRID) [PMID 36736316]; OGDH (BioGRID) [PMID 32877691]; OPA1 (BioGRID) [PMID 32877691]; PARL (IntAct/BioGRID) [PMID 31617661]; PARP1 (BioGRID) [PMID 35013556]; PDHA1 (BioGRID) [PMID 32877691]; PLEKHA4 (BioGRID) [PMID 31091453]; PNPLA2 (IntAct/BioGRID) [PMID 28514442].
TIMM29 interacts with PRDM1 (IntAct/BioGRID) [PMID 35140242]; PTCD3 (BioGRID) [PMID 32877691]; RAMP3 (BioGRID) [PMID 33961781]; RBFOX2 (IntAct/BioGRID) [PMID 26186194, 28514442, 33961781]; RHOT2 (BioGRID) [PMID 32877691]; SAMM50 (BioGRID) [PMID 32877691]; SFXN1 (BioGRID) [PMID 34079125]; SHMT2 (BioGRID) [PMID 32877691]; SLC25A12 (BioGRID) [PMID 32877691]; SLC25A51 (BioGRID) [PMID 32877691]; SLC7A1 (IntAct/BioGRID) [PMID 28514442]; SMIM12 (BioGRID) [PMID 32877691]; SPRTN (BioGRID) [PMID 33567341]; SRPRB (IntAct/BioGRID) [PMID 28514442]; TACO1 (BioGRID) [PMID 32877691]; TIMM10 (IntAct/BioGRID) [PMID 27173435, 33961781]; TIMM9 (IntAct/BioGRID) [PMID 27173435, 32877691]; TOMM22 (IntAct/BioGRID) [PMID 28514442]; TOR1AIP2 (IntAct/BioGRID) [PMID 28514442]; TRIM67 (BioGRID) [PMID 36215168]; TTC19 (BioGRID) [PMID 32877691]; UPK1A (BioGRID) [PMID 33961781]; VSIG4 (IntAct/BioGRID) [PMID 28514442]; YME1L1 (BioGRID) [PMID 32877691]; ZRANB1 (BioGRID) [PMID 35944360].
TIMM29 is in a complex with AGK (IntAct) [PMID 14681455, 32901109]; TIMM10 (IntAct) [PMID 14681455, 32901109]; TIMM22 (IntAct) [PMID 14681455, 32901109]; TIMM9 (IntAct) [PMID 14681455, 32901109]; TRMT10B (IntAct) [PMID 14681455, 32901109].